# male germline cell

Organism: Drosophila melanogaster
Source: FlyBase phenotype annotations (phenotypic class, or the anatomical structure affected)
Further genes annotated only to more specific terms: 488

Cell that develops into or is itself a spermatozoon.

Genes whose perturbation gives this phenotype (22):
- bam (bag of marbles): bam<Δ86> PMID:33990549
- bel (belle): bel<6> (adult stage) PMID:21775629
- car (carnation): car<1> PMID:23523076
- cathD (cathepsin D): cathD<1> PMID:23523076
- chic (chickadee): chic<37> (spermatogenesis) PMID:8756289
- chinmo (Chronologically inappropriate morphogenesis): chinmo<ST> (adult stage, progressive) PMID:25453558
- Cpes (Ceramide phosphoethanolamine synthase): Cpes<KO> PMID:30185559
- Dcp-1 (Death caspase-1): Dcp-1<Prev1> PMID:23523076
- dia (diaphanous): dia<1> (spermatogenesis) PMID:8756289
- dor (deep orange): dor<4> PMID:23523076
- Drice (Death related ICE-like caspase): Drice<Δ1> PMID:23523076
- E(Pc) (Enhancer of Polycomb): E(Pc)<1> (somatic clone, increased number) PMID:28196077
- EndoG (Endonuclease G): EndoG<MB07150> PMID:23523076
- how (held out wings): how<stru-3R-3> (germline clone) PMID:20362539
- HtrA2 (HTRA2-related serine protease): HtrA2<Δ1> PMID:23523076; HtrA2<IFD> PMID:23523076
- nclb (no child left behind): nclb<EY10712> PMID:21752937; nclb<2> PMID:21752937; nclb<1> PMID:21752937
- Nemp (Nuclear envelope integral membrane protein): Nemp<RR1> (adult stage, decreased number) PMID:32923640; Nemp<RR1> (larval stage) PMID:32923640
- pag (parva germina): pag<S026332> PMID:15704116
- Raf (Raf oncogene): Raf<400B8> PMID:11048723; Raf<11> PMID:11048723
- scny (scrawny): scny<roo> PMID:19217892
- stet (stem cell tumor): stet<1> PMID:21949861
- vas (vasa): vas<EP812> (decreased number) PMID:39184915

Identifier: FBbt:00057011
Parent terms: is a germline cell; is a male-specific anatomical entity
Child terms with annotated genes: male germline stem cell (51); spermatogonium (16); spermatocyte (130); spermatid (339); spermatozoon (175)
